Gene set: Cellular response to mitochondrial stress
Species: Homo sapiens
Database: Harmonizome dataset Reactome Pathways 2024
Link: https://reactome.org/PathwayBrowser/#/R-HSA-9840373
Set type: pathway
Association: protein-pathway associations from curated pathways
Measurement: association by literature curation

Genes (9):
- STOML2 (stomatin like 2)
- EIF2AK1 (eukaryotic translation initiation factor 2 alpha kinase 1)
- OMA1 (OMA1 zinc metallopeptidase)
- DELE1 (DAP3 binding cell death enhancer 1)
- EIF2S1 (eukaryotic translation initiation factor 2 subunit alpha)
- PHB2 (prohibitin 2)
- YME1L1 (YME1 like 1 ATPase)
- EIF2S2 (eukaryotic translation initiation factor 2 subunit beta)
- EIF2S3 (eukaryotic translation initiation factor 2 subunit gamma)
